# regulation of skeletal muscle acetylcholine-gated channel clustering (GO:1904393)

Organism: Homo sapiens
Source: miEAA, GO Annotations indirect mature

microRNAs (69):
hsa-miR-520a-3p hsa-miR-3129-3p hsa-miR-98-5p hsa-miR-548ah-5p hsa-let-7e-5p hsa-let-7d-5p hsa-miR-6838-5p hsa-let-7c-5p hsa-miR-128-3p hsa-miR-154-5p hsa-miR-4639-5p hsa-miR-4502 hsa-miR-4735-5p hsa-miR-4796-3p hsa-let-7f-5p hsa-miR-4500 hsa-miR-15a-5p hsa-miR-17-5p hsa-miR-302d-3p hsa-miR-520d-3p hsa-miR-519d-3p hsa-miR-3609 hsa-miR-93-5p hsa-miR-202-3p hsa-miR-520b-3p
hsa-miR-3662 hsa-miR-526b-3p hsa-miR-106a-5p hsa-miR-2278 hsa-miR-373-3p hsa-miR-4738-3p hsa-miR-16-5p hsa-miR-1270 hsa-miR-4263 hsa-miR-216a-3p hsa-miR-4458 hsa-miR-302a-3p hsa-miR-5583-5p hsa-let-7a-5p hsa-let-7i-5p hsa-miR-3675-3p hsa-miR-3606-3p hsa-miR-7852-3p hsa-miR-513a-3p hsa-miR-424-5p hsa-let-7b-5p hsa-miR-6730-5p hsa-miR-216b-5p hsa-miR-302e hsa-miR-15b-5p
hsa-miR-497-5p hsa-miR-3681-3p hsa-miR-922 hsa-miR-576-5p hsa-miR-20b-5p hsa-miR-27a-3p hsa-miR-106b-5p hsa-miR-302c-3p hsa-miR-138-1-3p hsa-miR-195-5p hsa-miR-20a-5p hsa-let-7g-5p hsa-miR-372-3p hsa-miR-5700 hsa-miR-27b-3p hsa-miR-520c-3p hsa-miR-513c-3p hsa-miR-520e-3p hsa-miR-302b-3p
